Gene list: MP_ABSENT_POSTERIOR_SEMICIRCULAR_CANAL
Species: Mus musculus
Database: MSigDB 2026.2.Mm, Mammalian Phenotype Ontology
Description: absence of the posterior segment of the long bony tube of the labyrinth that is involved in the sense of balance
Exact source: MP:0003163

Members (9):
Chd7, Dlx5, Eya1, Fgf10, Fgf3, Gbx2, Hmx3, Hoxa1, Ntn1
